Organism: Homo sapiens
Source: GenCC gene-disease validity submissions

Genes (4):
- EPB41 (erythrocyte membrane protein band 4.1): supportive (autosomal dominant, Orphanet) PMID:23664421
- GYPC (glycophorin C (Gerbich blood group)): supportive (autosomal dominant, Orphanet) PMID:1884026 PMID:8353290
- SPTA1 (spectrin alpha, erythrocytic 1): supportive (autosomal dominant, Orphanet) PMID:23664421
- SPTB (spectrin beta, erythrocytic): supportive (autosomal dominant, Orphanet) PMID:23664421

Disease: hereditary elliptocytosis
Identifier: MONDO:0017319
